asphyxiating thoracic dystrophy
Saccharomyces cerevisiae S288C, Alliance of Genome Resources disease annotations

A bone development disease characterized by skeletal abnormalities and resulting in difficulty in breathing caused by mutations that result in ciliopathy.

Identifier: DOID:0050592
Synonyms: asphyxiating thoracic dystrophy (ATD); Jeune's syndrome; Jeune syndrome; Jeune thoracic dysplasia; Jeune thoracic dystrophy; short rib-polydactyly syndrome
Parent terms: is a polydactyly; is a syndrome; is a osteochondrodysplasia; is a Multiple Abnormalities
Evidence codes: IEA electronic annotation

Associated genes (1):
- FUN30 (DNA-dependent ATPase FUN30): implicated via orthology, IEA based on Smarcad1 (Mmu)
